Gene list: Fetal Development-L2-Cerebrum-SKOR2 NPSR1 Positive Cells
Species: Homo sapiens
Database: Enrichr library Azimuth 2023
Set type: marker genes of a cell type
Resource: https://azimuth.hubmapconsortium.org/

Genes (9):
- ADGRB3 (adhesion G protein-coupled receptor B3)
- AUTS2 (activator of transcription and developmental regulator AUTS2)
- DMD (dystrophin)
- FOXP2 (forkhead box P2)
- GRID2 (glutamate ionotropic receptor delta type subunit 2)
- NPSR1 (neuropeptide S receptor 1)
- NRG1 (neuregulin 1)
- RORA (RAR related orphan receptor A)
- SKOR2 (SKI family transcriptional corepressor 2)
